GO term: regulation of transport
Species: Macaca mulatta
Database: Gene Ontology annotations
Description: Any process that modulates the frequency, rate or extent of the directed movement of substances (such as macromolecules, small molecules, ions) into, out of or within a cell, or between cells, by means of some agent such as a transporter or pore.
Identifier: GO:0051049
Parent terms: is a regulation of localization
Regulates: regulates transport
Child terms with annotated genes: regulation of phosphate transport (3); regulation of endocytosis (201); regulation of nucleobase-containing compound transport (12); regulation of lipid transport (89); regulation of intracellular transport (163); regulation of organic acid transport (22); regulation of transmembrane transport (191); regulation of monoatomic ion transport (197); regulation of secretion (358); positive regulation of transport (508); negative regulation of transport (215); regulation of protein transport (251); regulation of neurotransmitter transport (53); regulation of norepinephrine uptake (2); regulation of amine transport (15); regulation of vesicle-mediated transport (274); regulation of peptide transport (99); regulation of transepithelial transport (4); regulation of transport across blood-brain barrier (1); regulation of mitochondrial outer membrane permeabilization involved in apoptotic signaling pathway (12); regulation of synaptic vesicle transport (2); regulation of synaptic vesicle recycling (14); regulation of renal water transport (1)
Aspect: biological process
Further genes annotated only to more specific terms: 961
Evidence codes: IEA electronic annotation

Genes annotated directly: involved in, IEA (27):
PRKCB, NEDD4L, PCLO, LOC114675515, LEPR, APPL1, SPHK2, SPHK1, NEDD4, CHD7, BAK1, EGF, GSG1L, P2RX7, ITGB3, APPL2, STXBP4, KISS1R, INPP5K, PPARG, KCNQ1, PINK1, CRHR1, PRKCA, DRD4,
VPS35, EIPR1
